negative regulation of meiotic cell cycle
Candida albicans SC5314, Gene Ontology annotations

Any process that stops, prevents or reduces the rate or extent of progression through the meiotic cell cycle.

Identifier: GO:0051447
Synonyms: down regulation of progression through meiotic cell cycle; down-regulation of progression through meiotic cell cycle; downregulation of progression through meiotic cell cycle; negative regulation of meiotic cell cycle progression; negative regulation of progression through meiotic cell cycle
Parent terms: is a negative regulation of cell cycle; is a regulation of meiotic cell cycle; is a negative regulation of reproductive process
Regulates: negatively regulates meiotic cell cycle
Child terms with annotated genes: negative regulation of sexual sporulation resulting in formation of a cellular spore (1); negative regulation of meiotic nuclear division (4); negative regulation of meiotic cell cycle phase transition (8)
Aspect: biological process
Evidence codes: IEA electronic annotation

Genes annotated directly (1):
- CLB2 (B-type cyclin): acts upstream of or within, IEA

Further genes annotated to more specific terms (9):
- BUB1 (protein kinase)
- CAALFM_C101180CA (uncharacterized protein)
- CAALFM_C105370CA (protein kinase)
- IPL1 (aurora kinase)
- MAD2 (spindle checkpoint protein)
- MEC1 (protein kinase)
- MPS1 (serine/threonine/tyrosine protein kinase)
- RAD53 (serine/threonine/tyrosine protein kinase)
- SWE1 (tyrosine protein kinase)
